Gene set: PMC9775567-biomolecules-12-01837.nxml--JUN 39 JUN
Species: Homo sapiens
Database: Enrichr library Rummagene transcription factors
Study: PMC9775567
Set type: gene sets mined from supplementary tables of open-access papers
Resource: https://rummagene.com/

Genes (15):
POU2F1, TRAF2, ATF3, DBP, HSP90AA1, DDIT3, HDAC9, HSP90AA4P, BATF3, SMAD4, GCLM, IKBKB, NFYA, ATF7, CTNNB1
